Gene list: mrpl19
Organism: Homo sapiens
Source: Harmonizome dataset GeneRIF Biological Term Annotations
Set type: biological term
Association: gene-biological term associations from literature-supported statements describing functions of genes
Measurement: association by literature curation
mitochondrial ribosomal protein L19. Mammalian mitochondrial ribosomal proteins are encoded by nuclear genes and help in protein synthesis within the mitochondrion. Mitochondrial ribosomes (mitoribosomes) consist of a small 28S subunit and a large 39S subunit. They have an estimated 75% protein to rRNA composition compared to prokaryotic ribosomes, where this ratio is reversed. Another difference between mammalian mitoribosomes and prokaryotic ribosomes is that the latter contain a 5S rRNA. Among different species, the proteins comprising the mitoribosome differ greatly in sequence, and sometimes in biochemical properties, which prevents easy recognition by sequence homology. This gene encodes a 39S subunit protein. [provided by RefSeq, Jul 2008] (NCBI Entrez Gene Database, 9801)

Genes (2):
MRPL19, GCFC2
